Gene set: benzo(c)phenanthrene
Species: Homo sapiens
Database: Harmonizome dataset CTD Gene-Chemical Interactions
Description: A phenanthrene that has formula C18H12. (Chemical Entities of Biological Interest Ontology, CHEBI_82292)
Link: http://ctdbase.org/detail.go?type=chem&acc=C002615
Set type: chemical
Association: gene-chemical associations by manual literature curation
Measurement: association by literature curation

Genes (8):
- GSTP1 (glutathione S-transferase pi 1)
- HRAS (HRas proto-oncogene, GTPase)
- CYP1A2 (cytochrome P450 family 1 subfamily A member 2)
- EPHX1 (epoxide hydrolase 1)
- NR1I2 (nuclear receptor subfamily 1 group I member 2)
- CYP1A1 (cytochrome P450 family 1 subfamily A member 1)
- CYP1B1 (cytochrome P450 family 1 subfamily B member 1)
- AHR (aryl hydrocarbon receptor)
